D230025D16Rik
Mus musculus, miEAA, NPInter mature

microRNAs (14):
mmu-miR-181d-5p, mmu-miR-763, mmu-miR-485-3p, mmu-miR-181b-5p, mmu-miR-340-3p, mmu-miR-764-3p, mmu-miR-466g, mmu-miR-1933-3p, mmu-miR-879-3p, mmu-miR-872-3p, mmu-miR-381-3p, mmu-miR-181c-5p, mmu-miR-1962, mmu-miR-181a-5p
